Organism: Mus musculus
Source: Gene Ontology annotations
Aspect: biological process
Evidence codes: IMP mutant phenotype

Genes annotated directly (1):
- Fgfr3 (fibroblast growth factor receptor 3): involved in, IMP PMID:20582225

Further genes annotated to more specific terms (119):
- Abhd17a (abhydrolase domain containing 17A)
- Actr3 (ARP3 actin-related protein 3)
- Adrb1 (adrenergic receptor, beta 1)
- Adrb2 (adrenergic receptor, beta 2)
- Adrb3 (adrenergic receptor, beta 3)
- Akap1 (A kinase anchor protein 1)
- Alms1 (ALMS1, centrosome and basal body associated)
- Ankrd26 (ankyrin repeat domain 26)
- Apc (APC, WNT signaling pathway regulator)
- Arhgap4 (Rho GTPase activating protein 4)
- Atg16l1 (autophagy related 16 like 1)
- Atg7 (autophagy related 7)
- Atxn2 (ataxin 2)
- Bbs2 (Bardet-Biedl syndrome 2)
- Bcl11a (BCL11 transcription factor A)
- Cav3 (caveolin 3)
- Ccr5 (C-C motif chemokine receptor 5)
- Cdh1 (cadherin 1)
- Cdk5 (cyclin dependent kinase 5)
- Cdkl3 (cyclin dependent kinase like 3)
- Cdkn1a (cyclin dependent kinase inhibitor 1A)
- Cdkn1b (cyclin dependent kinase inhibitor 1B)
- Cfl1 (cofilin 1, non-muscle)
- Cga (glycoprotein hormones, alpha subunit)
- Cit (citron)
- Cited2 (Cbp/p300-interacting transactivator, with Glu/Asp-rich carboxy-terminal domain, 2)
- Ctdp1 (CTD phosphatase subunit 1)
- Cxadr (coxsackie virus and adenovirus receptor)
- D130043K22Rik (RIKEN cDNA D130043K22 gene)
- Dip2b (disco interacting protein 2 homolog B)
- Draxin (dorsal inhibitory axon guidance protein)
- Dspp (dentin sialophosphoprotein)
- Dusp10 (dual specificity phosphatase 10)
- Epha7 (Eph receptor A7)
- Fgf13 (fibroblast growth factor 13)
- Foxp1 (forkhead box P1)
- Fstl4 (follistatin-like 4)
- Fxn (frataxin)
- G6pd2 (glucose-6-phosphate dehydrogenase 2)
- G6pdx (glucose-6-phosphate dehydrogenase X-linked)
- Gdf15 (growth differentiation factor 15)
- Gja1 (gap junction protein, alpha 1)
- Gnas (GNAS complex locus)
- Gsk3a (glycogen synthase kinase 3 alpha)
- Gsk3b (glycogen synthase kinase 3 beta)
- Hdac2 (histone deacetylase 2)
- Hdac6 (histone deacetylase 6)
- Ifrd1 (interferon-related developmental regulator 1)
- Jarid2 (jumonji and AT-rich interaction domain containing 2)
- Kcnk2 (potassium channel, subfamily K, member 2)
- Lgmn (legumain)
- Mag (myelin-associated glycoprotein)
- Map2 (microtubule-associated protein 2)
- Mapk11 (mitogen-activated protein kinase 11)
- Mecp2 (methyl CpG binding protein 2)
- Men1 (multiple endocrine neoplasia 1)
- Mir1a-1 (microRNA 1a-1)
- Mir1a-2 (microRNA 1a-2)
- Mstn (myostatin)
- Mt3 (metallothionein 3)
- Myoz1 (myozenin 1)
- Nog (noggin)
- Nrp1 (neuropilin 1)
- Ntn1 (netrin 1)
- Ostn (osteocrin)
- Pak1 (p21 (RAC1) activated kinase 1)
- Pi16 (peptidase inhibitor 16)
- Plac8 (placenta-specific 8)
- Plxna3 (plexin A3)
- Ppara (peroxisome proliferator activated receptor alpha)
- Ptch1 (patched 1)
- Pten (phosphatase and tensin homolog)
- Ptk2 (PTK2 protein tyrosine kinase 2)
- Ptprs (protein tyrosine phosphatase receptor type S)
- Rai1 (retinoic acid induced 1)
- Rbm10 (RNA binding motif protein 10)
- Rbp4 (retinol binding protein 4, plasma)
- Rgma (repulsive guidance molecule family member A)
- Rgs2 (regulator of G-protein signaling 2)
- Rgs4 (regulator of G-protein signaling 4)
- Rnf6 (ring finger protein (C3H2C3 type) 6)
- Rtn4 (reticulon 4)
- Rtn4r (reticulon 4 receptor)
- Ryk (receptor-like tyrosine kinase)
- Sav1 (salvador family WW domain containing 1)
- Sema3a (sema domain, immunoglobulin domain (Ig), short basic domain, secreted, (semaphorin) 3A)
- Sema3f (sema domain, immunoglobulin domain (Ig), short basic domain, secreted, (semaphorin) 3F)
- Sema3g (sema domain, immunoglobulin domain (Ig), short basic domain, secreted, (semaphorin) 3G)
- Sema4f (sema domain, immunoglobulin domain (Ig), TM domain, and short cytoplasmic domain)
- Sema5a (sema domain, seven thrombospondin repeats (type 1 and type 1-like), transmembrane domain (TM) and short cytoplasmic domain, (semaphorin) 5A)
- Sema6c (sema domain, transmembrane domain (TM), and cytoplasmic domain, (semaphorin) 6C)
- Sema6d (sema domain, transmembrane domain (TM), and cytoplasmic domain, (semaphorin) 6D)
- Slc6a4 (solute carrier family 6 (neurotransmitter transporter, serotonin), member 4)
- Slit1 (slit guidance ligand 1)
- Slit2 (slit guidance ligand 2)
- Socs2 (suppressor of cytokine signaling 2)
- Spag9 (sperm associated antigen 9)
- Spart (spartin)
- Stc2 (stanniocalcin 2)
- Stk3 (serine/threonine kinase 3)
- Stk4 (serine/threonine kinase 4)
- Tbx5 (T-box 5)
- Tcf7l2 (transcription factor 7 like 2, T cell specific, HMG box)
- Tgfbr2 (transforming growth factor, beta receptor II)
- Tll2 (tolloid-like 2)
- Tnr (tenascin R)
- Tomm70a (translocase of outer mitochondrial membrane 70A)
- Trim46 (tripartite motif-containing 46)
- Trp73 (transformation related protein 73)
- Ulk1 (unc-51 like kinase 1)
- Ulk2 (unc-51 like kinase 2)
- Vgll4 (vestigial like family member 4)
- Wnt3 (WNT family member 3)
- Wnt3a (WNT family member 3A)
- Wnt5a (WNT family member 5A)
- Wwc1 (WW, C2 and coiled-coil domain containing 1)
- Wwc2 (WW, C2 and coiled-coil domain containing 2)
- Yy1 (YY1 transcription factor)
- Zfp418 (zinc finger protein 418)

GO term: negative regulation of developmental growth
Any process that stops, prevents, or reduces the frequency, rate or extent of developmental growth.
Identifier: GO:0048640
Synonyms: down regulation of developmental growth; down-regulation of developmental growth; downregulation of developmental growth
Parent terms: is a negative regulation of growth; is a regulation of developmental growth; is a negative regulation of developmental process
Regulates: negatively regulates developmental growth
Child terms with annotated genes: negative regulation of axon extension (37); negative regulation of multicellular organism growth (16); negative regulation of skeletal muscle tissue regeneration (2); negative regulation of synaptic assembly at neuromuscular junction (1); negative regulation of organ growth (46); negative regulation of skeletal muscle tissue growth (2); negative regulation of collateral sprouting (10); negative regulation of sprouting of injured axon (3); negative regulation of unidimensional cell growth (1); negative regulation of dendrite extension (8); negative regulation of epithelium regeneration (1); negative regulation of cardiac muscle tissue regeneration (2)
